# Genes targeted by miRNAs in adipocytes

Organism: Homo sapiens
Source: miEAA, miRPathDB WikiPathways mature

microRNAs (13):
- hsa-miR-28-5p
- hsa-miR-206
- hsa-miR-6864-5p
- hsa-miR-576-5p
- hsa-miR-381-3p
- hsa-miR-200a-3p
- hsa-miR-3943
- hsa-miR-133b
- hsa-miR-1-3p
- hsa-miR-133a-3p
- hsa-miR-9-5p
- hsa-miR-19a-3p
- hsa-miR-6509-5p
